Gene list: PMC2680597__F1
Species: Homo sapiens
Database: Harmonizome dataset PFOCR Pathway Figure Associations 2023
Description: Methylobacterium Genome Sequences: A Reference Blueprint to Investigate Microbial Metabolism of C1 Compounds from Natural and Industrial Sources (Pathway Figure Optical Character Recognition, )
Study: PMC2680597
Link: https://pfocr.wikipathways.org/figures/PMC2680597__F1.html
Set type: pathway

Genes (7):
C2, C3, HPR, PCCA, GCK, C5, PCCB
